Organism: Drosophila melanogaster
Source: FlyBase gene groups

Members (3):
- CG4839 (uncharacterized protein)
- for (foraging)
- Pkg21D

Gene group: Protein kinase g family (PKG)
Identifier: FBgg0000230
Parent terms: subgroup of Agc-kinases (AGC)
